Organism: Xenopus laevis
Source: Alliance of Genome Resources disease annotations
Evidence codes: IEA electronic annotation

Associated genes (2):
- b2m.S (beta-2-microglobulin S homeolog): implicated via orthology, IEA based on B2M (Hsa)
- b2m.L (beta-2-microglobulin L homeolog): implicated via orthology, IEA based on B2M (Hsa)

Disease: ankylosing spondylitis 1
A ankylosing spondylitis that has material basis in variation in the HLA-B27 allele on chromosome 6p21.3.
Identifier: DOID:0080603
Synonyms: SPDA1
Parent terms: is a ankylosing spondylitis
